Organism: Mus musculus
Source: Gene Ontology annotations
Aspect: biological process
Evidence codes: IEA electronic annotation; ISO sequence orthology; ISS sequence or structural similarity

Genes annotated directly (1):
- Stx3 (syntaxin 3): involved in, ISS; IEA; ISO

Further genes annotated to more specific terms (121):
- Ankfy1 (ankyrin repeat and FYVE domain containing 1)
- Arl8b (ADP-ribosylation factor-like 8B)
- Atl1 (atlastin GTPase 1)
- Atl2 (atlastin GTPase 2)
- Atl3 (atlastin GTPase 3)
- Atp13a2 (ATPase type 13A2)
- AU040320 (expressed sequence AU040320)
- Bet1 (Bet1 golgi vesicular membrane trafficking protein)
- Bloc1s6 (biogenesis of lysosomal organelles complex-1, subunit 6, pallidin)
- Bnip1 (BCL2/adenovirus E1B interacting protein 1)
- C2cd5 (C2 calcium-dependent domain containing 5)
- C9orf72 (C9orf72, member of C9orf72-SMCR8 complex)
- Cav2 (caveolin 2)
- Chmp1a (charged multivesicular body protein 1A)
- Chmp1b (charged multivesicular body protein 1B)
- Chmp1b2 (charged multivesicular body protein 1B2)
- Chmp2a (charged multivesicular body protein 2A)
- Chmp2b (charged multivesicular body protein 2B)
- Chmp3 (charged multivesicular body protein 3)
- Chmp4b (charged multivesicular body protein 4B)
- Chmp4c (charged multivesicular body protein 4C)
- Chmp5 (charged multivesicular body protein 5)
- Chmp6 (charged multivesicular body protein 6)
- Chmp7 (charged multivesicular body protein 7)
- Cln3 (CLN3 lysosomal/endosomal transmembrane protein, battenin)
- Cltrn (collectrin, amino acid transport regulator)
- Diaph3 (diaphanous related formin 3)
- Dysf (dysferlin)
- Eea1 (early endosome antigen 1)
- Epg5 (ectopic P-granules 5 autophagy tethering factor)
- Gnai3 (G protein subunit alpha i3)
- Gosr1 (golgi SNAP receptor complex member 1)
- Gosr2 (golgi SNAP receptor complex member 2)
- Lmx1b (LIM homeobox transcription factor 1 beta)
- Myh10 (myosin, heavy polypeptide 10, non-muscle)
- Myh9 (myosin, heavy polypeptide 9, non-muscle)
- Nkd2 (naked cuticle 2)
- Pikfyve (phosphoinositide kinase, FYVE type zinc finger containing)
- Pip4k2a (phosphatidylinositol-5-phosphate 4-kinase, type II, alpha)
- Pip4k2b (phosphatidylinositol-5-phosphate 4-kinase, type II, beta)
- Pip4k2c (phosphatidylinositol-5-phosphate 4-kinase, type II, gamma)
- Pla2g5 (phospholipase A2, group V)
- Plekhm1 (pleckstrin homology and RUN domain containing M1)
- Plekhm2 (pleckstrin homology and RUN domain containing M2)
- Prrt2 (proline-rich transmembrane protein 2)
- Rab14 (RAB14, member RAS oncogene family)
- Rab20 (RAB20, member RAS oncogene family)
- Rab2a (RAB2A, member RAS oncogene family)
- Rab34 (RAB34, member RAS oncogene family)
- Rab39a (RAB39A, member RAS oncogene family)
- Rab4b (RAB4B, member RAS oncogene family)
- Rab7 (RAB7, member RAS oncogene family)
- Rab7b (RAB7B, member RAS oncogene family)
- Rab8a (RAB8A, member RAS oncogene family)
- Rubcnl (RUN and cysteine rich domain containing beclin 1 interacting protein like)
- Rufy1 (RUN and FYVE domain containing 1)
- Rufy4 (RUN and FYVE domain containing 4)
- Samd9l (sterile alpha motif domain containing 9-like)
- Sec22b (SEC22 homolog B, vesicle trafficking protein)
- Snap23 (synaptosomal-associated protein 23)
- Snap25 (synaptosomal-associated protein 25)
- Snap29 (synaptosomal-associated protein 29)
- Snap47 (synaptosomal-associated protein, 47)
- Snapin (SNAP-associated protein)
- Snca (synuclein, alpha)
- Snph (syntaphilin)
- Sox30 (SRY (sex determining region Y)-box 30)
- Spg11 (SPG11, spatacsin vesicle trafficking associated)
- Stx11 (syntaxin 11)
- Stx12 (syntaxin 12)
- Stx16 (syntaxin 16)
- Stx17 (syntaxin 17)
- Stx19 (syntaxin 19)
- Stx1a (syntaxin 1A (brain))
- Stx1b (syntaxin 1B)
- Stx2 (syntaxin 2)
- Stx4a (syntaxin 4A (placental))
- Stx5a (syntaxin 5A)
- Stx6 (syntaxin 6)
- Stx7 (syntaxin 7)
- Stx8 (syntaxin 8)
- Stxbp1 (syntaxin binding protein 1)
- Stxbp2 (syntaxin binding protein 2)
- Stxbp6 (syntaxin binding protein 6 (amisyn))
- Syde1 (synapse defective 1, Rho GTPase, homolog 1 (C. elegans))
- Syt1 (synaptotagmin I)
- Syt11 (synaptotagmin XI)
- Syt4 (synaptotagmin IV)
- Syt7 (synaptotagmin VII)
- Tgfbrap1 (transforming growth factor, beta receptor associated protein 1)
- Tlk1 (tousled-like kinase 1)
- Tmem175 (transmembrane protein 175)
- Tom1 (target of myb1 trafficking protein)
- Tprg1l (transformation related protein 63 regulated 1 like)
- Trarg1 (trafficking regulator of GLUT4 (SLC2A4) 1)
- Unc13a (unc-13 homolog A)
- Uso1 (USO1 vesicle docking factor)
- Uvrag (UV radiation resistance associated gene)
- Vamp1 (vesicle-associated membrane protein 1)
- Vamp2 (vesicle-associated membrane protein 2)
- Vamp3 (vesicle-associated membrane protein 3)
- Vamp4 (vesicle-associated membrane protein 4)
- Vamp7 (vesicle-associated membrane protein 7)
- Vamp8 (vesicle-associated membrane protein 8)
- Vamp9 (vesicle-associated membrane protein 9)
- Vav3 (vav guanine nucleotide exchange factor 3)
- Vcpip1 (valosin containing protein (p97)/p47 complex interacting protein 1)
- Vps11 (VPS11, CORVET/HOPS core subunit)
- Vps16 (VSP16 CORVET/HOPS core subunit)
- Vps18 (VPS18 CORVET/HOPS core subunit)
- Vps33a (VPS33A CORVET/HOPS core subunit)
- Vps39 (VPS39 HOPS complex subunit)
- Vps41 (VPS41 HOPS complex subunit)
- Vps4a (vacuolar protein sorting 4A)
- Vps8 (VPS8 CORVET complex subunit)
- Vti1a (vesicle transport through interaction with t-SNAREs 1A)
- Vti1b (vesicle transport through interaction with t-SNAREs 1B)
- Yipf4 (Yip1 domain family, member 4)
- Yipf5 (Yip1 domain family, member 5)
- Yipf7 (Yip1 domain family, member 7)
- Ykt6 (YKT6 v-SNARE homolog (S. cerevisiae))

GO term: organelle membrane fusion
The joining of two lipid bilayers to form a single organelle membrane.
Identifier: GO:0090174
Parent terms: is a organelle fusion; is a membrane fusion
Child terms with annotated genes: vesicle fusion (117); endoplasmic reticulum membrane fusion (5)
